# THRA

Organism: Homo sapiens
Source: Harmonizome dataset JASPAR Predicted Human Transcription Factor Targets 2025
Set type: transcription factor
Association: target gene-transcription factor associations predicted using known transcription factor binding site motifs
Measurement: association by computational motif search

thyroid hormone receptor, alpha. The protein encoded by this gene is a nuclear hormone receptor for triiodothyronine. It is one of the several receptors for thyroid hormone, and has been shown to mediate the biological activities of thyroid hormone. Knockout studies in mice suggest that the different receptors, while having certain extent of redundancy, may mediate different functions of thyroid hormone. Alternatively spliced transcript variants encoding distinct isoforms have been reported. [provided by RefSeq, Jul 2008] (NCBI Entrez Gene Database, 7067)

Genes (2500):
H3C7, H4C15, OPN1MW3, PDE4C, MIURF, GTPBP6, CDRT15L2, SAA2, CDHR1, PRR20E, SLC39A13-AS1, SOAT1, OSBPL5, POTEB3, RBM14-RBM4, TSPAN32, TRIM6-TRIM34, NRBP1, UNKL, FAM9A, NPIPA2, RNASE1, FAM25G, SLC22A3, TCN2,
PLK5, KYAT1, CCDC33, CTAG1B, FGFRL1, AGXT, TBC1D24, TELO2, CENPS-CORT, POLR2J3, ZG16, FCRLB, ARL6IP4, NPIPA8, MTRR, VOPP1, RO60, CABLES2, CCDC106, TAOK3, PES1, RABEP2, CALML6, BCAM, SPDYE13,
NAT8, TEDC2, DSN1, CSF2RA, S100A14, TUBA3D, ACOX2, NRCAM, SF3B2, LPAR5, SCGB1C2, PPM1F, FAM169A, UCMA, KRTAP5-11, AKR1B10, DENND1A, ZBED1, DHRSX, CNDP1, BATF2, CCNJ, CLK3, GNG7, HCN2,
KLF18, TUBB, BPIFB6, PTGIR, SEMA4B, ABCB4, ZNF165, NPAP1, CNPY1, HINT1, HAX1, GP6, EPS8L3, GTF2I, NLRP12, C1QTNF1, PRAMEF26, DDTL, CUL5, RNASE7, SUSD2, UBE2Z, DHRS13, TMEM92, RAMP3,
POTEF, PSMB8, VPS72, CRIP2, KLHL30, UCHL1, POU2F2, LGALS12, RRM2B, KCNJ14, MOB2, FABP3, NOTCH4, USP51, CRYBB1, PRELID2, WFDC3, DNTTIP1, LIPJ, CEACAM21, OR2V2, CSF2RB, OR6B3, H2AC11, KRTAP19-4,
PROZ, ROPN1B, GJD3, PGLYRP4, ZFYVE16, KIF25, PLA2G2F, SERINC2, MAP2K2, ANGPT4, CAPN11, CCT7, PRADC1, SLC22A2, POGK, PRKCSH, PTBP1, FIBCD1, GAL3ST3, POU2F3, FFAR1, USP32, LZTS1, PROC, ZBTB47,
LAMTOR2, NT5DC3, BAIAP2L2, RAB11FIP4, RPS27, CIDEA, ARMCX5-GPRASP2, SYT12, TAC4, CCDC80, TUBA3C, SPIB, TMEM254, ETV2, SIGLEC9, TGFB1I1, CEACAM4, NCBP2L, SRGAP2, PHKG1, MYL5, ESRP1, POLA2, RNF10, DHDDS,
CD68, SEC13, CEACAM8, ACOD1, RNF112, P2RY8, LY6L, PVALB, GALNT17, OR2T5, FAM90A1, PCDHA6, SMCO2, ITIH2, TP53I13, GALNT9, UPB1, APOL4, DUSP13B, SLC16A4, IFI35, LANCL3, ASB16, SLC25A23, ESRRA,
PRR23E, DRD3, TRABD, CLSTN2, PAPPA2, C1D, MSMB, CABP2, FAM170B, TOMT, GCH1, RHOD, SSTR3, NAGLU, TSPY10, TRPV3, CHEK2, CCDC149, ARFGEF2, ZNF479, MAFK, MAPK3, GGA2, SGK3, SMPD4,
CSTF2, LCE6A, SOHLH1, MAMDC4, SPDYE3, RASAL1, IFITM10, CEMIP, TMEM247, NT5C1B-RDH14, CES4A, PLEKHG4, PLEKHG5, S100A3, INPP5D, TNS4, IL22RA1, ARHGAP30, PSMD3, FAM162B, CSTB, CMIP, SCAMP3, MTHFSD, DAAM2-AS1,
CHCHD6, MAGEA10, DPP3, LY6D, TRPV6, TMEM42, MROH6, LRRC59, MRLN, KRTAP13-1, GPD1, OTOS, SLC15A3, TSNAX, DCTPP1, CCM2, EXOSC7, SSTR5, SLC16A8, ZG16B, ASPDH, JOSD2, RRAD, GPRIN2, OVOL3,
CYP3A4, TTC34, CDC7, ZNF77, FRG2, FRG2B, FES, SOCS1, AKAP17A, PYHIN1, AQP8, ATP5F1E, PRSS33, LEFTY2, ATP6V1G1, HRC, TTLL10, ASPA, TMEM213, SIKE1, PSG4, CCDC159, SLC5A10, MDGA1, C1R,
CDHR5, WNT1, RSL24D1, CTAGE8, CTAGE9, RBBP8NL, PMEPA1, FAM209B, FAM20C, ALOX15, CTAGE1, SLIT3, ZDHHC11, ATP4A, TP53AIP1, OR56A3, CACNA1S, PLCXD1, HBG1, DIDO1, FKBP10, ZNF395, P3H4, ARPC4-TTLL3, LGALS9C,
UBQLN4, SPDYE4, SLC1A7, KLF1, ARMC9, MORN4, VCY, SLC7A8, SLC38A9, KLK6, CTAGE6, PITPNA, UFSP1, RAB11FIP3, NODAL, ASMTL, LGALS9, COX8A, MAGEB3, MKLN1, ATP5F1D, TIPE3, NCCRP1, ZNF630, COL9A2,
TGIF1, SYNE4, TSPAN7, LTBP4, HSD11B2, CCR8, FUT6, MYBPC3, NAPSA, HGS, HNRNPCL4, RERE, IFT88, MTHFD1L, CSNK1E, TEX19, ACSF3, PSMB9, ZNF593, S1PR4, CRPPA, SEC14L5, SPTBN4, IGFN1, KDM4C,
SMIM11, NLRC3, GFOD2, ZNF578, CERS4, TEX35, EPN3, EPB41, RALGDS, RGPD1, COX8C, KIF20B, AIMP1, PRR19, GALNT18, SYDE2, CCDC89, MIEF2, PGAP1, MMACHC, MAGOHB, NPTN, CDHR4, RCBTB2, THAP10,
SLC16A5, RNF151, SEMA6C, JADE2, CEP63, MISP3, KLLN, MLDHR, ALPP, QRFP, GIPC3, MBOAT4, ATP5MC3, PLA2G2E, GGA1, GUCA1ANB-GUCA1A, SAR1B, TRIM69, RBM42, DOK3, ASPN, PORCN, RIPPLY1, MIMS1, RNMT,
PSG8, DENND10, PARD3, RTN4, PGM1, SBK3, LY6S, CHI3L2, TSC22D3, IL17REL, COASY, SPTB, ZMAT5, LCA5, ITPRID1, SUPT7L, TMEM216, REXO2, LPCAT4, SEC24A, EDN3, SLC32A1, GPAT4, SLC18A2, TBC1D28,
LCE1A, CD300E, OMP, JDP2, CST9, COX4I2, SLAMF9, AGA-DT, SLC25A37, PAOX, PTCH2, SLC61A1, DESI2, FUT7, SLC22A25, SMIM12, AK4, TSGA10IP, COMMD7, PEAR1, HAUS7, MFAP2, UBE2E2, ATP9B, STRA6,
FLII, SEC14L6, FZR1, TARP, BCL2L15, CDK5RAP3, PPIA, FDXR, POLE3, ZKSCAN2, CSNK2A2, SNX32, SLC37A4, SLC38A1, RARA, POLK, CISD1, DDB1, CIMIP1, TM4SF19, PKP3, SPA17, ASB7, TEX29, TLDC2,
SPMIP8, PSG3, TNFRSF10D, MSR1, SRFBP1, TPST2, EIF3B, SNX8, ADM, SOX7, SLC12A8, NUDT19, EDDM3B, MTHFD2L, RAB25, TRMU, PEX11B, TBC1D17, STON1, FCAMR, ACADVL, LENG9, NCALD, RHOA, MCM7,
FLNA, POTEB, LCN10, GOLGA6D, GOLGA6B, OCIAD1, CYP46A1, CPZ, CDKAL1, TMEM167B, MATN1, TMEM14A, NACC1, RASA4, RASA4B, IVNS1ABP, TENT5B, SLC19A1, TTC39A, MASP2, RNASE12, IGFL3, S100A4, PDZD2, CLDN9,
LARP1, XKR7, PHLDA3, BSN, SH3BP5, U2AF1L4, ANKRD1, RAMP1, PSRC1, MYBBP1A, IGFBP1, LYL1, MRPL13, MTBP, FAM236C, GUF1, PSMC3IP, MMP8, CEACAM20, AQP6, FAM86B2, FAM86B1, MYSM1, HMGB3, HEATR9,
TNNT3, MAPK13, ABCG4, EML2, HIP1, CYP1A1, GIPR, NDUFS5, ANAPC10, CRYBA4, SLTM, PHF20, TMEM169, TMEM184A, REG1B, OVCH1, PPM1A, APOA5, NLRX1, NPB, MFF, TRIP11, LGALS3, SIGLEC7, PCDHB11,
GZMB, TUBA4B, VN1R5, CYP51A1, SNAI3, RHBDF2, TCEAL6, TRIM77, URM1, ABCE1, COPZ2, LY6H, BTNL9, GPR6, PTPN7, IL17B, ABCC11, RIPOR3, CYTL1, CDKL3, GRIK4, TMEM8B, SFTPB, OR10H3, FGR,
SLC2A12, NLRP2B, CIB3, PPIL6, ATP6V0D1, OSBPL7, TNFRSF18, PRPF38B, IZUMO4, EXOC3L2, VDAC2, YWHAH, SYNGR4, FXYD5, KRTCAP3, PIP5KL1, WDR38, COL16A1, FGF22, TMEM233, MAGEA9B, CCDC197, KRTAP21-2, HEMGN, GGT1,
CPEB1, ZNF197, MAGEA6, SFXN3, SF3B4, EPAS1, DHX40, FCHO1, AP1S3, CYP3A7-CYP3A51P, SERBP1, KRTDAP, MMD2, TMEM204, PVR, RASGRP1, LONP1, RAET1G, CHRD, PLPP6, PKMYT1, PTP4A3, ST20-MTHFS, TOE1, LEFTY1,
TDRD3, NCR2, KCNH1, ZMYND15, SLC6A18, CKAP2L, EXO1, DISC1, SRD5A1, NSUN2, SSMEM1, NEURL1, MAP7D1, ACACB, CPEB3, ALS2CL, TMIE, MIA3, RTP1, SELENOM, SCO1, PPY, SACK1C, CWF19L1, SGTA,
PRDM14, NGFR, PERM1, CD163L1, ASPSCR1, ACAP3, NLRP3, ZSCAN29, HYAL3, TMEM120B, NAA80, SCX, GGCX, PRNP, SBK1, SETSIP, GCHFR, METAP2, SLC5A5, CDPF1, SLC12A4, AMOTL2, CNIH2, CXCR3, HNRNPK,
SPDEF, FSD2, CLTC, RASAL3, UBL7, NHERF1, KLKB1, MYH6, KLHDC8B, ITGB1BP2, SERPINA9, DEPDC1, CASP14, ARAF, HOOK2, BEND3, FAM216A, RAB42, PCBP1, CEP170B, HUWE1, RNF214, NCAM2, CD1D, TSC2,
FABP7, SLC6A20, DOK4, NFKB2, PCSK7, TACC2, BPIFB1, TNFSF4, DBN1, NPHP4, DPEP1, SIDT1, ITGA7, BLOC1S1, SLC35F5, LNX1, PHC3, BSDC1, FEM1B, P4HA3, TBC1D10C, ANKAR, CXCR6, GMPPB, APOOL,
SPMAP2, TRIT1, NEK4, STAT2, CFAP157, OTOP2, PHLDB2, HOXA3, IP6K3, EIF3C, AXL, ZNF439, GLIS2, CADPS, GJB5, SLC25A41, CATSPER3, ARMC12, DEPDC7, NACA, SLC29A4, APOO, PNRC2, STK11, CELA3A,
PNPLA2, CCDC9, GABARAPL1, CD22, AVEN, CELA3B, IL36B, FRAS1, RFPL1, UTS2, TEX47, ETFB, MUC3B, NPRL3, SNRNP70, F13A1, CYGB, ZNF556, ATF3, INHA, FKRP, SAMD13, MUC2, ADAMTSL2, EVL,
SYBU, GPHRA, SLC9A1, WDR73, PRPF18, NBPF19, ADAM32, SNX29, NPIPB2, PTX4, PSG11, SERPINF1, HMCN2, EGLN2, DRC1, MRFAP1L2, POLR2J2, HCN1, USP48, MRPS35, RAX, SPMIP10, RASD2, SRRM3, KIF1C-AS1,
AGAP6, MUC12, NR5A2, DMXL1, TMEM17, ZNF429, SHLD1, TSPAN16, PKN2, APOBEC3H, SPZ1, CIDEC, SEC14L3, LELP1, NDUFA6, CTSL, ARL8B, KCNH6, MPP2, SLC1A6, OR52N2, COQ6, MTMR1, NDUFS7, LY6G5B,
LRG1, RAD51, NRBF2, ATP5MK, SFXN1, IL3, PPP2R1A, SYSRN, TUNAR, SAP30L, DHX8, FAM9C, TATDN2, SREBF1, CYP1A2, DPCD, ATG3, CSHL1, OTUB2, DDX54, TPCN1, CLCNKA, SPACA4, DRC10, NUPR1,
PRDX3, SPTBN5, DAPK3, EHD2, CD151, FASTKD1, TNFRSF4, C8B, GHITM, SPATA32, PRLH, ADTRP, SGSM1, NPIPB7, GP1BB, TTC27, ACBD6, KCTD2, HERC6, SYPL1, HIBCH, APOA4, TXLNA, NPIPB8, RAB2A,
DDX19B, CCDC122, AARS1, RNFT1, CCDC144A, ZNF784, WWTR1, CALR, OR7D4, PLA2G3, EIF3I, IGSF10, CHURC1-FNTB, HSD17B7, PRSS38, CD3D, MAIP1, HASPIN, CIROP, NT5DC2, TUBA3E, N4BP3, CUTA, MRAP, DHRS7B,
CTTN, SH3BP5L, ENTHD1, PPIP5K2, GIN1, PSG5, DFFA, PEX14, KMT5B, KLHDC7A, DAND5, CASTOR2, MFGE8, LRRC34, LRRIQ4, PDE6D, SCYGR8, SLURP1, HSBP1L1, PGC, MACO1, PARD3B, ARHGEF7, ZNF540, UQCR10,
CPA4, LYG2, MBD6, MARK4, IL21R, CCDC160, ZNF418, DEFB128, ETFBKMT, ERGIC1, LIMS2, PECAM1, GPR3, TMEM265, CLEC20A, IGSF8, ERICH2, PATE1, RIN1, NPDC1, RCAN2, DIS3L2, TRAPPC6A, ENTPD3, PRSS57,
PRCC, GOSR2, SYCE1L, KCNK7, ALDH1A2, CRYL1, CST4, TMEM51, TTF2, ACP3, URAD, MYOG, SCUBE2, HSPB3, LOC112694756, IGLL1, CYP4F22, ADAMTS20, LCE1C, UNC5CL, GM2A, AQP12A, OR2V1, SLC43A2, GPCPD1,
NDUFA11, TPRA1, CHD4, SERPINB9, KCNJ12, GK, UCHL5, FAT2, OASL, OR6K6, FAF2, CSH2, CSH1, PINX1, GRID1, GBE1, SCRT1, OR7A5, OR7C1, H2AC19, CBLIF, LHB, OR14A2, P2RY4, PCDHB16,
ATG5, TEX51, DLEC1, WFIKKN1, BTBD19, EIF3K, MAP4K1, RIPPLY3, RAP1B, SULT2B1, OR1L3, TSR3, GNPTG, KCNIP3, ZNF207, CST2, CD300LF, RNF19A, CDRT15, VN1R2, SPINT4, PTGES2, ARPC2, PNPO, ACKR5,
DCDC2B, ITGAX, HIF1AN, FAM241B, BCL9L, FBF1, TF, RASSF9, SMAD7, MYL10, FAM180A, OOSP2, LYSMD1, FITM1, AGAP4, PLEKHO2, TOM1, CLUH, BOK, DEFB127, DHX34, UBE2E1, HERC3, ZFPM1, TFR2,
VXN, RND1, FAM220A, BTBD2, SMIM10L3, SOX10, PINK1, SALL2, MPG, CPNE5, TRPV4, PRR23D2, UPK3A, RNF39, EIF1AD, ABI3, ORAI3, HNRNPA1L2, IL1R1, ADARB1, DRD1, IL4R, DSEL, ZNF814, MEOX2,
SC5D, SMPD2, GLDN, PKHD1L1, TRIM44, UMOD, CDK14, DOCK1, MAF1, F7, ETF1, TMEM234, ADGRG1, IER3IP1, CEBPB, KATNAL2, MT3, TBC1D14, PKN1, FAM236A, PKN3, UBE2Q1, STMP1, XAGE1A, IL20,
AGL, ADAR, PCP4, MMP21, HEATR3, GET3, IL3RA, APBB2, BLCAP, CFAP90, OR2B11, STMN2, EPB41L2, PCYT1B, AGBL4, ELAVL4, SPO11, ZP4, RIOK3, FER1L6, GOLGA6C, TSPAN1, MAZ, DENND6B, MYO18B,
BRD10, NDUFS2, CIMIP7, STON1-GTF2A1L, SLC6A1, HECA, RAB11FIP5, LDAH, TMEM52B, SMIM29, OR10H1, RIBC2, COX6A2, RGS18, BRD1, LEPROT, FSCN1, CFAP210, RBM26, ZNF80, NDUFA12, FLNC, PRR12, ABHD16B, KCNK3,
FADS6, ZNF148, GPR25, OR5D3, NOTCH2NLB, HNRNPC, SRCAP, OTUD4, DISP1, ARSH, PRLR, RPE65, LSM2, ECHDC3, HLA-DRA, ETDB, DCTN1, TRAPPC14, OGFOD3, THOC6, LY6G6F, GARIN1B, NFKBID, ZNF273, WDFY2,
TDRD5, SPAM1, SNAP47, IGFLR1, THTPA, RAB4B, MELK, SNTA1, ALS2, GARIN5B, PLEKHG7, THOC3, MMAA, SLC35E4, MYL7, INCA1, ARMC10, PRTN3, HLA-DQB2, RTTN, DYNLL2, SLC4A1AP, MOGAT2, RAB21, RAB4A,
CHADL, DENND4B, CT47A7, CT47A4, CT47A3, CT47A2, CT47A1, CT47A9, CT47A8, CT47A6, CT47A5, CT47A12, CT47A11, CT47A10, AVIL, RALGPS1, MOB3A, GPR63, SLIT2, ARL5C, SLC38A3, ABCD3, XCR1, ERMP1, UROC1,
SPACA9, LOC102724652, RNASEK, SPNS1, S1PR5, IFT43, WDR87, DMRTA2, SDHB, CLIP3, FBXO31, APOBEC1, DDX19A, POTEC, LMCD1, OCLN, BMERB1, B3GAT2, GFI1B, CHRFAM7A, ZNF7, RACGAP1, CCDC9B, HEXB, LRCH1,
RPS2, YIPF4, TCEAL7, SELPLG, FAM237B, CAPN2, PCNX4, ZNF804B, CCDC125, GGTLC2, EIF3D, THSD4, DPY19L2, HMGA1, ZNF727, THEM4, TMEM143, IRF4, KLHL28, RNF212, DNMT3B, PEPD, CIMIP2B, USP1, COQ9,
CCKAR, CIAPIN1, NDUFAF3, FAM110C, MCF2L, CRNKL1, ARL16, IMPG1, TSPY2, CSF1R, GPN1, UNC13A, PACSIN2, CITED1, PCNT, OR51T1, TSFM, RCC1L, USP18, RHD, MAGED4, ZNF442, CT55, ATOSB, ESRRB,
PRR36, PRKD1, MAMSTR, GPSM1, SLC8B1, TLCD3A, CTRB2, SCAP, LSP1, TMEM250, CABP7, TBXAS1, GALP, EPDR1, AHSG, PRMT5, CDX2, STX1B, FRMPD4, WTAP, PLCB2, LPAR2, OR2AG2, CPLX3, PDS5A,
SPINK14, ZNF90, SNED1, GPN3, KCTD11, CHUK, CIMIP4, CECR2, QRSL1, RTN4IP1, TNIP1, SEPTIN9, VWA3B, MAGEA4, CTSZ, ZC3H18, NMS, ARHGAP9, RFPL4AL1, RFPL4A, CCDC158, SPSB3, STK36, LAPTM5, RNF25,
PRSS51, AGTRAP, PLPPR2, ERCC6, ITM2C, A1BG, TCF25, ZNF414, SEZ6L2, SPARC, SCRT2, NCOA6, ZIM3, ERC2, TRIM47, ADGRA3, CMC4, CD101, SMIM33, CDC42EP1, PRX, ARAP1, REC8, BLVRB, ICAM4,
PHGDH, ASTE1, ITPA, RGL3, IGFALS, ALDH2, CD300LB, PRR20G, FZD9, TPST1, HTR1A, OR52W1, PIGK, RAB35, RNF40, PHACTR4, SAA2-SAA4, SKOR1, RIPOR2, KIF3B, TDRD1, SCYGR2, PHOX2A, NLRC5, ADRA1B,
MAGEB5, CHST4, ZNF385C, SLC7A9, SASS6, PRR5-ARHGAP8, OPRD1, PDIA2, WASHC4, TEX15, MSANTD1, MPZ, UGT2A1, KARS1, MLYCD, CYBA, RGS9BP, LDLR, CEMIP2, MPO, GSTT2, PHLDB3, NEUROG1, INA, OR4K17,
RTBDN, ELOVL4, MUC5B, LAMTOR1, GC, MRPS2, RIGI, MEGF8, POLD4, RTCA, NLRP9, CHRNA10, CRTAC1, UAP1, ZNF581, ZNF580, DCC, SECISBP2, BAK1, LAMA2, ARL6IP1, WDR64, CD46, PMP22, CYP4F8,
EOLA1, PAFAH1B3, PIKFYVE, KRT74, UBE2B, INSL4, PTDSS2, SMIM10L2B, LTBP1, SEMA3B, PAX7, OR2AP1, S100Z, IMPDH2, COX7A1, MATN3, UMODL1, NPRL2, PSENEN, SEMA3D, PPIG, MYO7B, CCP110, LIMD1, ZNF184,
DDX3X, SYNC, ZC3H8, IFNAR2, RXFP4, CYB5R2, PNMA6F, HS1BP3, ADPGK, HOXA11, EPHA6, ATP2B1, SPACDR, PIK3R4, GAD2, HAL, RIPK2, CERS3, HMGB2, MFN2, TCF20, PKD2L1, TMEM128, C1QB, S100B,
ZCRB1, HMX3, SNX24, ICE2, ADORA2A, KIF1C, CA6, FKBP6, CA5B, NRP1, LRP5, R3HCC1L, FNDC3B, LGALS4, MRPL41, SLC75A1, SVOPL, RORC, TIE1, ZFAT, GRHPR, LRRC8C-DT, KCNF1, CXCR5, AQP4,
RBL1, CD8B2, CYP2W1, ITGA8, PSMD14, JPH1, DSTYK, ATRN, SCYGR1, EPRS1, TAF11L7, PEBP1, DCBLD1, SP140, VSIG10, TRAPPC5, TRIM26, ASB13, PLEK2, JAK2, NAP1L1, NPM2, TRIB2, SLC25A14, IAPP,
EXOC3L4, SMTNL1, NUFIP2, ANKRD34C, CHAMP1, GKN1, TSPAN4, KBTBD4, ZNF764, RAD17, NTNG2, SHH, KRT85, CRYGN, ATP4B, HEY2, UPK1A, TNFRSF10B, IFT54, LGALS3BP, ACSM6, PNPT1, SOAT2, SLC7A11, MEFV,
SWSAP1, GFRA2, DNAJC5, CYRIB, KRABD5, ABL2, ZDHHC13, MROH2A, ZNF804A, WSB2, SRP9, MMP19, PSD3, LOC124905743, DRC5, ZNF454, ZNF605, PABPN1L, CHFR, GLMN, CCDC28B, NWD2, POLD2, DOK7, EFCAB12,
ASCL5, PRSS27, OGDHL, VPS45, NXPE3, IL17F, REEP1, ZFP57, CTRC, CAPRIN2, CYP2S1, RIIAD1, PPAN-P2RY11, LCE2D, CELF6, LHFPL3, NCMAP, GDF11, TRIM5, SLC38A8, WDFY4, RILPL2, GLRX, SPACA7, SLC7A14,
DNPEP, HGH1, IRF8, IP6K2, EPB41L4B, NCAPG, FGB, ONECUT3, CYP2C19, S100A7, GJB1, PRRT1, PPIF, EPB42, FAM78A, SPATA17, LAMC1, SH3D19, JPH2, UTP6, CHMP4B, SAMD8, FXYD6-FXYD2, GARIN3, NRBP2,
R3HDML, SLC66A2, KCP, CREB3L2, AFTPH, AKR1D1, HOMER2, CCDC117, RAMAC, VARS1, CKS2, XCL2, DEFB4A, SERPINB3, PSMB11, VAMP8, IGF1R, RPL37A, TVP23C-CDRT4, BARHL1, TADA3, UNC119B, SPON1, LSMEM2, CCDC90B,
WSCD2, WDR27, SHISA8, TCIRG1, EWSR1, CIMIP3, GLI4, GIGYF2, ZPR1, SAXO5, RNF220, MPZL2, ABCF2, GNPDA1, H2BC6, PPID, CYSTM1, COLEC12, MYL4, CCL1, CTRB1, EXD3, ENTPD2, KLF5, TCEAL8,
GNAT1, NOXA1, PABIR3, ZNF768, USP54, LCN1, ZNF616, DAOA, WNT5A, GMNN, ADNP2, CFAP45, RPL15, SLC17A8, UTS2B, TEKT5, SPAG6, ZNF467, GABRA5, TNNI3, PPME1, CT45A10, DAPP1, NR1I2, DUSP5,
TMEM132B, BLOC1S3, AWAT2, CAPRIN1, APOL2, MGARP, KISS1R, FBXL8, AKAP12, CCL4L2, BLMH, HTR1D, ARFGAP1, GPATCH8, FYTTD1, MAPKAPK3, TRAK2, MMP24, NKIRAS1, PRAMEF6, ASB8, GSTO1, GJA5, PITPNM2, HTR3C,
TAMALIN, OSGIN1, CWC25, LILRB2, ZNF688, ELF4, GPR35, ZNF2, ZEB1, DXO, GAREM1, PAXIP1, ZDHHC21, PGPEP1, NLRP4, CRIP3, PTPRN, TMEM176A, KRT15, UGT1A3, SETDB1, SAYSD1, CCDC121, MTX1, CLDN14,
SDR39U1, EDF1, FXYD4, GFAP, NANOG, SFXN4, PRKCQ, SLC6A13, ELAVL1, HOXA6, AMDHD1, AP2S1, CPNE1, TBX10, RCOR2, EFEMP1, S100A5, HSD11B1L, SEMA4C, MICOS13, MCTS1, KRTAP20-4, CST3, MIDEAS, TMPRSS4,
MYOZ3, ABCA5, CTAG2, SUGT1, GUSB, MUSK, PEX5L, GPS2, BPHL, KLK9, CST1, DPP4, HSPA6, SRPK1, CROCC2, SIM2, ALDOC, ZBTB7A, ITGA1, PELO, PMF1-BGLAP, TRIM45, TRIM23, CABP5, HOXA9,
AP3M2, PLEKHS1, ABHD12B, EXOC1, COL6A6, ADAMTSL4-AS2, CBX1, TCP10L, COL11A2, ARR3, AARSD1, CLCN5, LCE3E, SDK2, ATP12A, SMIM44, MLXIPL, RICTOR, MIER3, YIPF1, PUM3, TAGLN, SUV39H2, DOT1L, JTB,
RPS11, ARHGEF15, FUT3, HOXB1, HAMP, TUBB8B, EBI3, GPR160, ASPNAT, GABARAPL2, BCAS3, TACR3, MEX3C, COL26A1, FMN2, LDAF1, PRAMEF20, HLCS, CRK, MDM4, BICRA, CCT5, PANX3, SPMIP3, PCBP4,
OR10R2, FBLIM1, BNIP3L, FUT2, PIF1, AZU1, CSNK1D, PDP2, PBX1, NHERF2, TOMM20L, CPNE6, TEX10, PRAMEF19, SPDYE1, CCDC22, ZNF121, CAMLG, SLC6A2, RSPH10B, ANO9, GML, COPS7A, SPSB1, KIF15,
MIGA1, CDKN2AIP, NPS, SPSB2, NOL12, MXRA5, ZCCHC7, PTPN1, TNRC6A, OR2A25, ANKS6, CLTA, ZNF257, ZNF853, SCARF2, H3-4, SCYGR7, MYLK2, POLR1A, SLC22A12, STEAP4, PRMT3, MCEMP1, ZBED8L, NEDD9,
ABRAXAS2, VSIG2, OR2M5, RMI2, ITGB1, PTAFR, CYTH3, DHTKD1, RGN, IKZF4, POLR2J, RNF125, FAM161B, TMEM25, ABHD11, BORCS7, DPP7, BTBD8, TAAR8, ZNF655, GTF2IRD1, DEFB136, ZNF559, IPCEF1, PIGU,
DMKN, NHSL3, GON4L, YJEFN3, PRSS22, PRAMEF18, IYD, SCP2D1, ELSPBP1, TGM5, PSME3, RAB19, BCL11B, SIDT2, BBS7, XIRP1, EP400, ANGPTL4, GFRAL, ZNF713, SLC6A3, CAPN3, H2BN1, AAR2, ITGA2B,
SLC25A15, FHIP2A, DEGS1, LIF, SUPV3L1, ERCC8, NDUFAF2, CEP295NL, RAB3IL1, BAHD1, UQCR11, KRTAP12-1, UROS, STARD9, CACNG1, SUMO2, DYNLRB2, KCNU1, WIPF3, TEX44, GUK1, SMARCA4, CREM, FAM180B, CUL2,
IFRD2, ZNF490, FGF8, GNAS, STK40, PLAAT3, SYCP3, BTBD17, NECAP2, LUC7L3, JMJD8, TMEM190, PSG9, SDK1, BCL2L12, LDHAL6A, PPM1M, THSD7A, CCM2L, ZBTB18, CARMIL2, KRTAP12-4, FUCA1, OCM2, PCK1,
ATP6V1F, CD40, SERPINA3, HNRNPM, ANPEP, ZNF628, CCDC183, SMYD1, RGS8, RANBP3L, LHFPL1, REEP5, EXOC3L1, CDADC1, MARVELD3, CTR9, TREML4, B3GALT5, R3HCC1, ADAMTS15, DNAJC27, CCZ1B, ANGPTL2, PTRH2, BTN1A1,
KLF2, IFT38, GATAD2A, SLC2A11, SCYL3, PRKCD, NMT1, CPNE2, SLC6A6, CHST1, UTP25, SMIM9, OBP2B, KRT39, DBX1, RAB11A, EFR3A, GPR55, ZNF771, FAM240C, PTPRA, COMMD4, IL38, NPAS1, KRT83,
GLI2, SLC35A5, CFAP141, KRTAP6-2, FAM222B, SPDYE2B, SPDYE2, PPP1R2B, HSPA8, XRCC6, PLBD1, TMEM269, SLC25A5, TEX54, SH2D3C, VPS26C, CPSF6, DIP2B, RNF8, CGB1, IFITM3, CEP78, CCT3, PPBP, SMIM46,
MOB1B, PSMA1, PDE3B, ZNF529, STX4, HSH2D, NOSTRIN, SNRPD2, CATIP, ALLC, ACY3, DELE1, SPTBN2, CNTRL, TOP6BL, PPT1, AP1S1, CD8B, PMVK, ATG2A, ZNF730, OR2AT4, NUMBL, UTP3, SULT1C3,
PCDHB6, ATP2A2, CRB3, KIF21A, UPP1, RUMY3, PROCR, SRGAP2C, SLC16A3, COL4A4, COL4A3, IL4, ARMC2, LRRC45, TINAGL1, EPX, H4C7, PSORS1C2, GOLIM4, TLK2, ZNF639, POLGARF, CTNS, MYOT, HOOK1,
SLC24A5, USP17L7, ISG15, SCEL, KLF7, FAM181A, HOXC8, GCNA, ZNF346, TMEM171, UIMC1, BMP15, HSPB1, UBR7, GON7, SLC25A30, SLC16A12, UPK2, NPIPB5, TEP1, PTPN2, WNT5B, PPP4R4, FOXK2, LRRC37A2,
SPNS3, UBASH3A, LRRC37B, PPP2R5D, SSX1, OR7A17, SNRPC, AASS, CBY3, PRSS48, SPDYE6, L3MBTL1, KRT7, THRSP, GRAMD1C, CHURC1, OSBPL6, NPPB, CNOT7, LRRC72, THUMPD3, ZFP92, PNKD, FSCN3, SCYGR4,
CEP95, ZNF493, CD53, HRH4, SLC9A8, EXPH5, CCDC54, PPFIBP2, COX4I1, NAV2, TBC1D20, SLC25A28, TMEM260, CCDC194, CYTH4, ZFP37, MCCC2, ESRRG, PIP5K1A, PEDS1, DAB2, TOM1L1, RABGEF1, PDILT, SMIM38,
OR5A1, SNAPC3, ZFAND2A, UNC45B, PRPF39, ZNF34, MYO1G, GGTA1, HAS3, HSPA12A, SPATA2L, CPHXL2, GPATCH4, DDX10, MAP3K8, USF2, USP3, MYO3B, SEC11C, RALB, ALKAL2, FAM90A23, FAM90A12, SLC4A8, ZNF114,
SLC44A2, ACTRT1, ADGRG7, NOL3, OR4K15, NANOS1, KRTAP10-10, PRAMEF33, BMP8A, C2CD4D, ARPP19, EFHC2, DDR2, TEDC1, INHBE, LTF, KRT6A, CNKSR1, NAA16, GRHL3, GDPD2, CACTIN, ZNF474, ALDH1A3, SPTAN1,
GAGE12C, GAGE1, GAGE13, FSCB, GAGE12H, GAGE12D, GAGE12E, GAGE12F, GAGE12G, DEFB106A, GAGE2E, GAGE2A, FERMT3, ATG101, FAM90A26, ZNF174, ZSCAN32, RNGTT, KDM4D, DCAF8L1, SLC51B, CWC15, COX10, SLC25A4, KLRF1,
SLAIN2, GRM1, ZNF492, TIMM44, GPRC5C, SLC39A12, SPI1, CLIC1, NDFIP2, ACKR4, BANF1, LIPG, TXNL1, WDR7, CR1, TUBB4B, GPR137B, GPR37L1, CEACAM1, FBXO10, HSPB2, MUS81, EIF5AL1, PRAMEF5, GOLGA7B,
ADSL, TMEM209, GPR156, CKMT1A, CKMT1B, SGSH, MAP2K1, TIPIN, MDP1, ZNF480, NADK, UBL4B, HNRNPCL3, SPATA19, LCK, FLACC1, NPY2R, GALNT12, GBP6, TIMM10B, TAS2R3, ARFIP2, HSPA13, IQSEC3, IFNA6,
DPPA2, PTGES, HAAO, SUPT4H1, LGI1, TOP3B, ALKBH6, TRIM4, LOC100288966, SRPK3, TMEM37, DCAF4L2, SPESP1-NOX5, DGCR8, PDGFRL, FZD7, NXF3, AP1G2, SHQ1, EEF1AKMT4-ECE2, ZDHHC24, BCAS1, KCTD3, SMC1B, LTA,
TRIML2, ACE, FXYD3, DMPK, ULBP3, ADRA2A, PRRG4, MELTF, DVL2, TBCD, HOXD12, ATP1A2, NOL6, OR10H2, PHETA2, SPMIP9, SLC17A7, CAPN10, BGLAP, TIFAB, PCDHGA7, MINAR1, BEAN1, HLA-DQA2, PHC2,
TRIM73, CES3, SLC4A3, BTNL3, TTYH1, ESX1, PPP1R14D, UBA7, RPL38, AUH, APLP1, TMEM121, ZSWIM8, POLG2, IRF1, GPR85, CLPTM1, MVP, TMPRSS2, PGGHG, DAG1, ARHGEF25, COL7A1, TAF11L8, PSMA4,
KRT16, TRIM49D2, VAMP3, NTPCR, COMMD10, KMT2C, ZBTB35, KDM4B, IGBP1, PDCD11, SVIL, LONRF3, ITGA5, TSR2, PLEK, OR2T2, EIF3J, TUBB6, PLEKHA4, HNF1A, DPEP3, GPR17, SYT16, APOBEC3G, LY6G6F-LY6G6D

Link: https://ncbi.nlm.nih.gov/gene/7067
